Gene set: AP ISG CIL
Species: Homo sapiens
Database: Enrichr library Enrichr Users Contributed Lists 2020
Set type: gene lists contributed by users
Resource: https://maayanlab.cloud/Enrichr

Genes (183):
ACE2, ADAR, AGRN, ANKFY1, APOL1, APOL2, APOL6, B2M, BATF2, BICC1, BST2, CAPN2, CASP7, CCDC116, CD38, CD46, CDC25B, CDKN1A, CEBPB, CELF1, CES2, CFB, CFLAR, CHMP5, CIITA,
CMPK2, CMTR1, CNP, COL16A1, CTSS, DAPP1, DDX60, DHX58, DTX3L, EFHD2, EIF2AK2, EIF2S2, ELF3, EPSTI1, FANCA, GBP1, GBP2, GBP3, GBP5, GLIPR2, GLUL, GMPR, GNB4, GTPBP1, HDAC9,
HELZ2, HERC6, HLA-DMB, HLA-DQA1, HLA-DQA2, HLA-DQB1, HLA-DQB2, HLA-DRB1, HLA-DRB3, HLA-DRB4, HLA-DRB5, HSBP1, HSH2D, IFI27, IFI27L1, IFI27L2, IFI35, IFI44, IFI44L, IFIH1, IFIT1, IFIT1B, IFIT2, IFIT3, IFITM1,
IFITM2, IFITM3, IRF1, IRF7, IRF9, ISG15, ISG20, JUND, KLF2, KRT23, LAMP3, LAP3, LGALS3BP, LGALS9, LGALS9B, LGALS9C, LY6E, MACC1, MDK, MDM2, MICOS10-NBL1, MNDA, MRPS18C, MUC16, MUC4,
MX1, MX2, MYD88, NBL1, NLRC5, NMI, NT5C3A, NUB1, NUPR1, OAS1, OAS2, OAS3, OASL, OPTN, PARP10, PARP12, PARP14, PARP9, PATL2, PI4K2B, PLSCR1, PML, PNPT1, PPM1K, PSMB8,
PSMB9, PSME2, PYHIN1, RABGAP1L, RBCK1, RFX5, RHOB, RND3, RNF213, RSAD2, RTP4, SAA1, SAA2, SAA4, SAMD9L, SAMHD1, SAT1, SCARB2, SCO2, SECTM1, SHISA5, SLC15A3, SLC25A28, SLC6A6, SLFN5,
SMCHD1, SNX6, SP100, SP110, SPATS2L, STAT1, STAT2, STOM, TAP1, TAPBP, TDRD7, TMEM140, TNFAIP2, TNFSF10, TRIM14, TRIM21, TRIM25, TRIM31, TRIM56, TRIM69, TYMP, UBE2L6, UBE2Z, UBQLNL, UNC93B1,
USP18, USP41P, VPS13D, WDFY1, XAF1, ZBP1, ZC3HAV1, ZNFX1
